Organism: Homo sapiens
Source: Probes & Drugs

Targets (4):
- CYP2C9 (cytochrome P450 family 2 subfamily C member 9): biochemical pActivity 4.55
- CYP3A4 (cytochrome P450 family 3 subfamily A member 4): biochemical pActivity 5.4
- IMPA1 (inositol monophosphatase 1): biochemical pActivity 5.4
- TSHR (thyroid stimulating hormone receptor): biochemical pActivity 4.7

Compound: PD228231
